# nuclear steroid receptor activity

Organism: Caenorhabditis elegans
Source: Gene Ontology annotations
Aspect: molecular function
Evidence codes: IEA electronic annotation

A nuclear receptor activity regulated by steroid binding and modulating the transcription of specific gene sets transcribed by RNA polymerase II.

Genes annotated directly (1):
- nhr-64 (Nuclear hormone receptor family member nhr-64): enables, IEA

Identifier: GO:0003707
Parent terms: is a nuclear receptor activity
